Basigin interactions
Homo sapiens, Harmonizome dataset Reactome Pathways 2014

Link: http://www.reactome.org/PathwayBrowser/#/R-HSA-210991
Set type: pathway

Genes (25):
ATP1B1 ATP1B2 ATP1B3 BSG CAV1 ITGA3 ITGA6 ITGB1 L1CAM MAG MMP1 PPIA PPIL2 SLC16A1 SLC16A3 SLC16A8 SLC3A2 SLC7A10 SLC7A11 SLC7A5 SLC7A6 SLC7A7 SLC7A8 SLC7A9 SPN
